Organism: Rattus norvegicus
Source: miEAA, miRWalk GO mature

microRNAs (9):
rno-miR-130a-3p, rno-miR-145-5p, rno-miR-290, rno-miR-30a-5p, rno-miR-30b-5p, rno-miR-30c-5p, rno-miR-30e-5p, rno-miR-382-5p, rno-miR-9a-5p

microRNA set: GO0051145 smooth muscle cell differentiation
